SATB1 (SATB homeobox 1)
Homo sapiens, ChEA3, ARCHS4 co-expression library

Content: the 300 genes whose expression follows the factor's most closely across public RNA-seq samples

Co-expressed genes (300):
GRIN3A, IKZF1, TRAV34, TCF7, ZNF420, ETS1, LEF1, PDE7A, MBNL1, CD28, ITK, RASGRP1, IL7R, PTPRC, WIPF1, SEMA4D, GVINP1, ITGA4, DOCK8, TESPA1, BCL11B, NLRC3, IL10, EMB, LCP2,
RCSD1, AKNA, STK4, CYTIP, TMC8, DOCK2, ZAP70, TPT1, FAM78A, KDELR2, DCK, CYFIP2, BCL2, CYLD, RASGRP2, TRAJ37, CD7, CARMIL2, RHOC, ARHGEF6, ZC3HAV1, TRAT1, RAG1, SPOCK2, CD247,
CARD8, DOCK10, ITGAL, MED13L, FYN, SPN, P2RY8, RASAL3, SEPTIN6, KLF13, CAMK4, CLEC2D, CD3E, BACH2, MLLT6, JAK3, LDLRAD4, OGT, ZC3H12D, MAP3K1, STK17B, ACAP1, ARHGAP45, FLI1, FYB1,
ATM, RASSF5, CTNNA1, KCNAB2, RCAN3, RBL2, GPR171, EVL, ARHGEF1, SELL, PAG1, ARHGAP30, FNBP1, SMG1, CERKL, TRAF3IP3, PAN3, PDE3B, GBP5, HIVEP2, CCR4, GIMAP6, GIMAP1, FLT3, CCDC88C,
IL16, PIK3CD, FCMR, RHOH, CDC42SE2, DOCK11, PIK3R1, GOLGA8N, HECA, SSH2, SUN2, GNG12, PARVG, MYO1C, TUBB6, LYST, RAPGEF6, ARID1B, CYTH1, DEF6, TNFRSF12A, HDLBP, EVI2A, STAT5B, LRRC59,
ELF1, CNOT6L, LNPEP, SEPTIN10, CALU, ERAP2, PLOD1, GPRIN3, MDM4, GPR174, BTN3A1, GFI1, PYCR1, PPP1R16B, PHLPP1, SLC39A1, NKRF, KAT6A, RAC2, CD6, PTK2B, CD96, AHCY, MYB, TRIP6,
KIF21B, SLFN5, LRRC8C, CDKN1B, HERC1, CREBRF, PRKCB, GMFG, ARHGAP4, RCN1, LAT, SERPINH1, IL2RG, CD276, NCKAP1L, PARP8, NECTIN2, PDIA6, INPP4A, CD151, CKAP4, MYOF, CNTRL, NLRC5, LAMC1,
SLC12A6, PDIA4, RIPOR2, TBC1D10C, MEF2D, ARHGAP15, PRDX4, TRAC, GRK2, ZBTB44, CD53, FKBP10, PIK3IP1, CORO1A, CD63, FMNL1, LIMD2, PSD4, MAP4K2, HCLS1, RAB3C, BCAR1, TRANK1, NME2, FGD3,
SMARCA2, STK10, RRBP1, SH2D1A, AJUBA, NLRP1, KANSL1, CHMP7, GIMAP1-GIMAP5, ATP8A1, EPHB4, PVR, ADAM9, MYCBP2, DENND1C, CLTA, SLFN12L, KLF12, ITGB5, SP4, ABLIM1, B2M, SLC25A1, TRABD2A, MYO1E,
USF3, NIBAN2, ANXA5, TNFRSF4, ARHGAP25, PPP1R14B, RAI14, HIPK1, RBM26, S100A13, GIMAP2, HELB, ATR, CDC42EP1, KDELR1, ITPKB, PRKCQ, NFE2L2, ARHGEF3, PRELID1, S100A16, ARAP2, PRKCH, CCDC69, PIK3CG,
LAMB1, ARID1A, PLCL2, EPHA2, RAC1, INTS6L, SPR, ARPC1A, CD37, LCP1, CD5, PRDX6, CARD11, SLC39A7, SPATA13, TAX1BP3, MYO1G, KLHL6, CELF2, ITGB1, CXCR4, AP1S1, CAVIN1, MARF1, SEC61A1,
PSMD2, RASA3, ANXA2, PBXIP1, FUCA2, TRBC2, PLCL1, DNTT, SEPTIN1, DGKE, RNF213, TRBV12-3, EVI2B, PDIA3, CTNNAL1, SASH3, AAK1, CLIC4, CCT3, PTTG1IP, PCED1B, FOXN3, DAG1, AP2S1, SLC7A6
